MELARSOPROL
Homo sapiens, Probes & Drugs

Targets (6):
- ADORA3 (adenosine A3 receptor): biochemical pActivity 5.72
- CHRM1 (cholinergic receptor muscarinic 1): cellular pActivity 4.65
- GABRA1 (gamma-aminobutyric acid type A receptor subunit alpha1): biochemical pActivity 4.68
- PDE4A (phosphodiesterase 4A): biochemical pActivity 4.84
- PTGS1 (prostaglandin-endoperoxide synthase 1): biochemical pActivity 4.63
- SLC6A3 (solute carrier family 6 member 3): biochemical pActivity 4.54
